# AMP binding

Organism: Candida dubliniensis CD36
Source: Gene Ontology annotations
Aspect: molecular function
Evidence codes: IEA electronic annotation

Binding to AMP, adenosine monophosphate.

Genes annotated directly: enables, IEA (4):
ACS1, ACS2, ADE12, SNF4

Identifier: GO:0016208
Parent terms: is a adenyl ribonucleotide binding; is a anion binding; is a cation binding
